cellular response to metal ion
Candida dubliniensis CD36, Gene Ontology annotations

Any process that results in a change in state or activity of a cell (in terms of movement, secretion, enzyme production, gene expression, etc.) as a result of a metal ion stimulus.

Identifier: GO:0071248
Synonyms: cellular response to metal
Parent terms: is a response to metal ion; is a cellular response to chemical stimulus
Child terms with annotated genes: cellular response to cadmium ion (4); cellular response to calcium ion (2)
Aspect: biological process
Evidence codes: IEA electronic annotation

Genes annotated directly (1):
- CCS1 (copper chaperone): acts upstream of or within, IEA

Further genes annotated to more specific terms (6):
ADE12 CD36_16990 CMK2 CNA1 GSH2 YCF1
